GO term: heme metabolic process
Species: Drosophila melanogaster
Database: Gene Ontology annotations
Description: The chemical reactions and pathways involving heme, any compound of iron complexed in a porphyrin (tetrapyrrole) ring.
Identifier: GO:0042168
Synonyms: haem metabolic process; haem metabolism; heme metabolism
Parent terms: is a porphyrin-containing compound metabolic process; is a pigment metabolic process
Child terms with annotated genes: heme biosynthetic process (14); heme oxidation (1); heme catabolic process (1)
Aspect: biological process
Evidence codes: IMP mutant phenotype

Genes annotated directly (1):
- Ho (Heme oxygenase): involved in, IMP PMID:18983822

Further genes annotated to more specific terms (14):
- fh (frataxin)
- Cox10 (Cytochrome c oxidase assembly factor 10)
- CG3803 (uncharacterized protein)
- Uros1 (Uroporphyrinogen III synthase 1)
- HisT (Histamine transporter)
- Hmbs (Hydroxymethylbilane synthase)
- Alas (Aminolevulinate synthase)
- Coprox (Coproporphyrinogen oxidase)
- FeCH (Ferrochelatase)
- CG5532 (uncharacterized protein)
- Urod (Uroporphyrinogen decarboxylase)
- Pbgs (Porphobilinogen synthase)
- Ppox (Protoporphyrinogen oxidase)
- Uros2 (Uroporphyrinogen III synthase 2)
